Organism: Homo sapiens
Source: Enrichr library ARCHS4 Kinases Coexp
Set type: genes whose expression correlates most with the named gene across public RNA-seq samples
Resource: http://amp.pharm.mssm.edu/archs4

Genes (299):
ABHD12B, ALDH7A1, APELA, ARHGAP11A, ATAD5, ATIC, AUNIP, AURKA, AURKB, BARD1, BCCIP, BIRC5, BLM, BRCA1, BRCA2, BRIX1, BUB1, BUB1B, CCDC138, CCNA2, CCNB1, CCNB2, CCT2, CCT3, CCT4,
CCT5, CCT6A, CCT8, CDC123, CDC25A, CDC45, CDC6, CDC7, CDCA2, CDCA5, CDCA7, CDCA7L, CDK7, CEBPZ, CECR2, CENPH, CENPI, CENPK, CENPN, CENPO, CENPQ, CENPU, CHAF1A, CHAF1B, CHEK2,
CIP2A, CKS1B, CKS2, CLSPN, CPSF3, CRIPTO, CSE1L, CTPS1, DBF4, DCAF13, DDIAS, DDX18, DDX46, DEK, DEPDC1, DEPDC1B, DHFR, DHX33, DIAPH3, DKC1, DLGAP5, DNA2, DNAJC9, DNMT1, DPPA4,
DSCC1, DSN1, DTL, ECT2, EEF1E1, EIF1AX, ERCC6L, ESCO2, EXO1, EXOSC8, EXOSC9, FANCD2, FANCI, FBXO5, FEN1, G3BP1, GART, GEMIN5, GGCT, GINS1, GINS2, GJC1, GLMN, GMNN, GMPS,
GPATCH4, H2AZ1, HAUS1, HAUS6, HDAC2, HEATR1, HELLS, HHLA1, HJURP, HMGB3, HMMR, HNRNPA1, HNRNPA2B1, HNRNPF, HSP90AB1, HSPD1, HSPE1, IGF2BP1, IGF2BP3, ILF2, IPO5, JADE1, JARID2, KIF11, KIF14,
KIF15, KIF20A, KIF20B, KIF23, KIF2C, KIF4A, KNOP1, KNTC1, L1TD1, LARS1, LDHB, LIN28A, LIN9, LSM3, MAD2L1, MASTL, MCM10, MCM2, MCM3, MCM4, MCM6, MCM7, MCM8, MELK, METAP2,
MGME1, MIS18A, MND1, MSH2, MSH6, MTA3, MTHFD2, NAE1, NANOG, NASP, NCAPG, NCAPG2, NCAPH, NDC1, NDC80, NLGN4X, NME1, NOP58, NPM1, NR6A1, NUDT15, NUF2, NUP155, NUP205, NUP37,
NUP43, OIP5, OOEP, ORC1, OTX2, PA2G4, PAK1IP1, PARP1, PARPBP, PCLAF, PCNA, PIMREG, PLK4, POLA1, POLD3, POLE2, POLR2D, POLR3G, POU5F1, PPAT, PPIL1, PRIM1, PRIM2, PRPF40A, PRR11,
PSIP1, PSMA2, PSMA4, PSMB2, PTMA, PTTG1, PUM3, PUS7, QSER1, RAD51, RAD51AP1, RAD54B, RAD54L, RAN, RBBP8, RBPMS2, RCC1, RCC2, RFC2, RFC3, RFC4, RFWD3, RMI2, RNASEH2A, RPA3,
RPL39L, RPSA, RRM1, RRM2, RTRAF, SAE1, SALL4, SEPHS1, SERBP1, SET, SF3A3, SGO1, SGO2, SINHCAF, SKA1, SKA3, SKP2, SLC16A1, SLC7A3, SMARCC1, SMC3, SMC4, SNRPA1, SNRPC, SNRPD1,
SNRPF, SNRPG, SPAG5, SPDL1, SRSF1, SRSF10, SSB, SSBP1, STIL, SUMO1, SUMO2, SUPT16H, SUV39H2, SYNCRIP, TARS1, TCF7L1, TCOF1, TERF1, TICRR, TIMCC, TIMELESS, TMEM97, TMPO, TOMM5, TPX2,
TRIM71, TTF2, TTK, TUBB, TYMS, UBE2T, UNG, USP1, USP44, VRK1, VRTN, WDHD1, WDR12, WDR76, XPO1, XRCC5, ZFP42, ZGRF1, ZNF146, ZNF215, ZNF714, ZNF732, ZWILCH, ZWINT

Gene set: CHEK1 human kinase ARCHS4 coexpression
